Organism: Caenorhabditis elegans
Source: Alliance of Genome Resources curated wild-type expression

Genes expressed here (14):
- cil-7 (CILiary localization): (Nematoda Life Stage, in situ reporter) PMID:26041936
- cysl-1 (Cysteine synthase 1): (Nematoda Life Stage, in situ reporter) PMID:22405203
- egl-46 (Transcription factor egl-46): (Nematoda Life Stage, in situ reporter) PMID:12954713
- mapk-15 (Mitogen-activated protein kinase 15): (Nematoda Life Stage, in situ reporter) PMID:28745435
- nhr-153 (Nuclear hormone receptor family member nhr-153): (Nematoda Life Stage, in situ reporter) PMID:20460175
- nhr-206 (Nuclear receptor): (Nematoda Life Stage, in situ reporter) PMID:20460175
- ntr-1 (G-protein coupled receptors family 1 profile domain-containing protein;Nematocin receptor 1): (Nematoda Life Stage, in situ reporter) PMID:23112335
- pck-1 (Phosphoenolpyruvate carboxykinase): (Nematoda Life Stage, in situ reporter) PMID:32240955
- pkd-2 (Polycystin-2): (Nematoda Life Stage, in situ reporter) PMID:18407554; (Nematoda Life Stage, in situ reporter) PMID:12411744
- rabs-5 (FYVE-type domain-containing protein): (Nematoda Life Stage, in situ reporter) PMID:29572244
- rig-6 (Contactin rig-6): (Nematoda Life Stage, in situ reporter) PMID:23123963
- ser-1 (G-protein coupled receptors family 1 profile domain-containing protein): (Nematoda Life Stage, in situ reporter) PMID:15654117
- ttll-11 (Tubulin polyglutamylase ttll-11): (Nematoda Life Stage, in situ reporter) PMID:29129530
- unc-7 (Innexin;Innexin unc-7): (Nematoda Life Stage, in situ reporter) PMID:26156999

Further genes annotated to more specific terms (55):
dmd-3 flp-6 ceh-13 mab-20 cho-1 lov-1 sop-3 tbb-4 gly-2 cat-2 mab-21 eat-20 osm-5 flp-17 flp-5 arl-13 osm-12 mab-3 ins-2 ccpp-1 che-13 tba-6 osm-9 tba-9 bbs-2
mec-6 bbs-8 bbs-1 stam-1 ldb-1 unc-47 nphp-1 daf-25 nphp-4 atp-2 arl-6 mab-23 unc-17 unc-130 npr-10 sto-3 ten-1 nphp-2 bbs-5 dop-4 cwp-5 crim-1 enpp-1 daf-19 sid-2
klp-6 ida-1 eat-4 mcm-3 che-2

Structure: ray neuron
neuron in the male ray.
Identifier: WBbt:0006971
Parent terms: is a sensory neuron; is a ciliated neuron; part of ray
Child terms with annotated genes: ray neuron type A (39); ray neuron type B (47)
